decreased single cell response threshold
Mus musculus, Mouse Genome Informatics, Mammalian Phenotype annotations of single-gene genotypes

reduction in the value at which a stimulus first elicits a recordable response recorded in a single cell

Identifier: MP:0003466
Synonyms: reduced single cell response threshold
Parent terms: is a abnormal single cell response threshold

Genes whose perturbation gives this phenotype (3):
- Kcnh3 (potassium voltage-gated channel, subfamily H (eag-related), member 3): Kcnh3<tm1.2Tije>/Kcnh3<tm1.2Tije> PMID:20676103
- Phf6 (PHD finger protein 6): Phf6<em1Azbi>/Y PMID:30403997
- Scn4b (sodium channel, type IV, beta): Scn4b<tm1.2Geh>/Scn4b<tm1.2Geh> PMID:28243192
